Organism: Homo sapiens
Source: ChEA3 tissue library, hematopoietic
Content: genes co-expressed with the factor in samples of this tissue

Co-expressed genes (300):
FCGR1A, CH25H, SLC15A3, MAFB, CTD-2192J16.22, ZPR1, CYBA, CST3, PRRG3, CD1B, IER3, EMILIN2, SINHCAFP3, TMSB10, MARCO, RNASET2, CTD-3214H19.16, METRNL, RP11-1099M24.7, UNC93B1, CXCL9, AL928654.7, LCMT2, NLRP3, EFHD2,
CEBPB, AC090498.1, TYMP, FBP1, LGALS2, CCL17, RPL36A-HNRNPH2, KCNQ1, JUNB, RP4-583P15.15, C1QA, SH2B2, FCGBP, MRPL23, NICOL1, TMEM160, IL13RA1, ARHGEF10L, GNAI2, CCL21, HLA-DQB2, PLEKHO1, STX11, RP11-134F2.7, VSIR,
TMEM191B, CFP, CH17-8C20.5, FCGR1BP, CD93, ITGB2, APOBR, NFAM1, HLA-DPA1, TYROBP, VASP, CRIP1, INO80B-WBP1, UPP1, THEMIS2, MGAT1, SLAMF8, COTL1, SECTM1, KLF2, ZMYND15, UBXN11, HES4, SERPINF2, C5AR1,
CD207, GAA, FGR, ZBTB7B, ARRB2, SAMHD1, GRN, ZFP36, CD1C, SIRPA, ABCD1, CTSZ, NCF2, RNF166, PTGER4, CTSH, ABHD17A, TLR4, MYO1F, PSAP, CHCHD10, BCL6, TCIRG1, TLR2, S100A4,
CD1A, TSPO, AHR, CTSS, FRAT1, SCGB3A1, CTB-63M22.1, PREX1, LYZ, CIMAP1B, RGS19, MS4A7, IL22RA2, TNFRSF1B, SGK1, GRINA, PYCARD, SERPINA9, KCNK13, FGL2, MID1IP1, SPI1, FTH1, LST1, OXCT2,
HLA-DRB1, GMIP, RNASEK-C17orf49, GADD45B, DOK2, FCN1, OGFR, S100A10, BTG1, ANKRD22, HK3, GM2A, RHOB, TREM2, JDP2, CARD9, MEF2B, LAMP1, HLA-DQB1, KCNJ2, SH2D7, VCAN, HCK, ARHGAP45, FBXW5,
TNFAIP3, CORO1B, IMPDH1, CFD, LRRC25, RPL28, CTC-479C5.12, TMEM100, TMSB4X, IL1R2, RNH1, SCO2, CPM, ZYX, ARPC1B, RILPL2, ARHGAP30, TREM1, MS4A6A, PLXNB2, NCOR2, EMP3, MAP2K1, NAPRT, CATSPER1,
APOE, RELT, TMEM176B, DUSP1, LGALS1, SERPINA1, ZNF467, CHMP4B, CORO1A, KLF4, IER2, GAS7, TMEM176A, LYPD2, GPX1, ARL8A, NPEPL1, OSCAR, ALDH3B1, HLA-B, WAS, HLA-C, ITPK1, ELL, IRS2,
SLC11A1, PILRA, POU2F2, NCKAP5, RPL13P, MAN2B1, LMNA, HLX, BRI3, SBNO2, APLP2, STAC3, IL10RA, CSTA, RPL37, GPER1, FLNA, SRGN, AC007192.4, ZFAND5, CD14, PPP1R15A, CD81, ZSWIM5P3, ADAP2,
HBEGF, ARAP1, RPL17-C18orf32, RIN3, MCL1, TAF10, S100A11, TMEM170B, TMEM51, LTC4S, RARA, SOCS3, SLC38A10, NFKBIZ, RPS21, HLA-A, RPS9, MARK2, OS9, IL1RN, ARHGAP4, RPLP2, LILRB2, TBC1D2, CCDC88B,
CITED2, GPBAR1, TMEM102, AP5B1, PPP1R12C, HEXB, TRIB1, ITGAM, SUN2, DENND1C, MPEG1, MAP7D1, FOSL2, NADK, OR2B11, MYO1G, AHNAK, TNFSF12, CALHM6, HLA-DQA1, MS4A14, FTLP4, CD300E, RASSF4, RNF130,
EHBP1L1, CSNK1G2, HLA-E, CD68, CTD-2014B16.2, SIRPB2, CYTIP, LYN, SCGB1A1, OTUD1, CSF1R, CTSB, AKIRIN2, DEGS2, LILRA6, PLEKHO2, VDR, ZNF385A, ITM2B, CLDN5, LILRB4, CTSD, SLC49A3, PLPPR2, ZBTB7A

Transcription factor: CEBPD (CCAAT enhancer binding protein delta)
